Organism: Homo sapiens
Source: Probes & Drugs

Targets (7):
- HTT (huntingtin): biochemical pActivity 4.65
- KDM4E (lysine demethylase 4E): biochemical pActivity 4.4
- LMNA (lamin A/C): biochemical pActivity 4.45
- NPC1 (NPC intracellular cholesterol transporter 1): biochemical pActivity 5.85
- RAB9A (RAB9A, member RAS oncogene family): biochemical pActivity 5.8
- SMN1 (survival of motor neuron 1, telomeric): biochemical pActivity 5.5
- TP53 (tumor protein p53): biochemical pActivity 5.12

Compound: PD148554
